# Myofibroblasts, Prostate

Organism: Homo sapiens
Source: singleCellBase
Tissue: Prostate

Markers, PMID 31094703 (2):
- BMP5 (bone morphogenetic protein 5)
- CXCL13 (C-X-C motif chemokine ligand 13)

Markers, PMID 33032611 (1):
GEM

Papers: Genomic analysis of benign prostatic hyperplasia implicates cellular re-landscaping in disease pathogenesis | Identification of a distinct luminal subgroup diagnosing and stratifying early stage prostate cancer by tissue-based single-cell RNA sequencing
